Organism: Homo sapiens
Source: Harmonizome dataset GeneRIF Biological Term Annotations
Set type: biological term
Association: gene-biological term associations from literature-supported statements describing functions of genes
Measurement: association by literature curation

Genes (23):
- CALCRL (calcitonin receptor like receptor)
- CCN1 (cellular communication network factor 1)
- CCN2 (cellular communication network factor 2)
- CYP11B2 (cytochrome P450 family 11 subfamily B member 2)
- DMD (dystrophin)
- GNAI1 (G protein subunit alpha i1)
- GNAQ (G protein subunit alpha q)
- KCNH2 (potassium voltage-gated channel subfamily H member 2)
- KCNQ1 (potassium voltage-gated channel subfamily Q member 1)
- MIR21 (microRNA 21)
- MIR29B1 (microRNA 29b-1)
- MKI67P1 (marker of proliferation Ki-67 pseudogene 1)
- MYH7 (myosin heavy chain 7)
- NR3C2 (nuclear receptor subfamily 3 group C member 2)
- PCNA (proliferating cell nuclear antigen)
- PLCB1 (phospholipase C beta 1)
- PRKCD (protein kinase C delta)
- PRKCE (protein kinase C epsilon)
- SLC30A1 (solute carrier family 30 member 1)
- SRSF2 (serine and arginine rich splicing factor 2)
- STARD10 (StAR related lipid transfer domain containing 10)
- TGFB1 (transforming growth factor beta 1)
- TRPM7 (transient receptor potential cation channel subfamily M member 7)

Gene set: atria
